3-oxo-5-alpha-steroid 4-dehydrogenase (NADP+) activity
Bos taurus, Gene Ontology annotations

Catalysis of the reaction: 3-oxo-5alpha-steroid + NADP+ = a 3-oxo-delta(4)-steroid + H+ + NADPH.

Identifier: GO:0047751
Parent terms: is a 3-oxo-5-alpha-steroid 4-dehydrogenase activity; is a enone reductase activity
Aspect: molecular function
Evidence codes: IEA electronic annotation; ISS sequence or structural similarity

Genes annotated directly (3):
- SRD5A1 (steroid 5 alpha-reductase 1): enables, IEA; ISS
- SRD5A2 (steroid 5 alpha-reductase 2): enables, IEA
- SRD5A3 (steroid 5 alpha-reductase 3): enables, IEA
